microRNA set: T cell activation via T cell receptor contact with antigen bound to MHC molecule on antigen presenting cell (GO:0002291)
Species: Homo sapiens
Database: miEAA, GO Annotations indirect mature

microRNAs (47):
- hsa-miR-466
- hsa-miR-3975
- hsa-miR-146a-5p
- hsa-miR-3934-5p
- hsa-miR-92b-3p
- hsa-miR-764
- hsa-miR-31-5p
- hsa-miR-335-5p
- hsa-miR-141-5p
- hsa-miR-3941
- hsa-miR-125a-3p
- hsa-miR-2467-5p
- hsa-miR-212-5p
- hsa-miR-1256
- hsa-miR-3189-3p
- hsa-miR-6884-5p
- hsa-miR-4667-3p
- hsa-miR-324-3p
- hsa-miR-221-3p
- hsa-miR-329-3p
- hsa-miR-485-5p
- hsa-miR-3188
- hsa-miR-8485
- hsa-miR-222-3p
- hsa-miR-6821-3p
- hsa-miR-4764-3p
- hsa-miR-93-5p
- hsa-miR-155-5p
- hsa-miR-17-3p
- hsa-miR-6878-3p
- hsa-miR-1255a
- hsa-miR-98-5p
- hsa-miR-4789-3p
- hsa-miR-640
- hsa-miR-32-5p
- hsa-miR-6865-3p
- hsa-miR-296-3p
- hsa-miR-4643
- hsa-miR-603
- hsa-miR-362-3p
- hsa-miR-378a-5p
- hsa-miR-92a-3p
- hsa-miR-6790-3p
- hsa-miR-1255b-5p
- hsa-miR-17-5p
- hsa-miR-21-5p
- hsa-miR-3186-3p
